Organism: Homo sapiens
Source: ChEA3 tissue library, colon
Content: genes co-expressed with the factor in samples of this tissue

Co-expressed genes (300):
NOPCHAP1, TPTE, NTRK3, RP11-241F15.3, CACNB4, EPPIN, CTCFL, AC008072.1, CRISP1, SEC14L3, AKR1B15, CCDC169, RP11-574M7.1, HTRA4, RPS4XP5, ZP2, LINC02898, AMER3, BPIFC, RGSL1, AP002962.1, GRM6, TECRL, TRAPPC3L, AC097533.1,
ERVW-1, VN2R3P, FBXO15, ZNF471, KCNH5, ZNF780A, AGBL1, KCNMB3, KRT18P59, ANKRD20A3P, MGAT4EP, TMPRSS11B, RP11-68D16.1, UNC13C, MYO16, FGF13, SLC12A3, KIR3DX1, CFAP251, GALR1, SLC30A8, ZAN, RP11-484L7.2, SLC22A25, CFAP221,
SPTLC3, TOGARAM2, KCNV1, GRM7, TMEM213, CFAP69, GOLGA8G, ATP5F1AP10, CLLU1, ZNF234, GPR137C, ZC3H11D, KCNA7, MAGI2, SLITRK5, TPH2, ANKRD30A, SLC1A6, PATE4, INTS4P1, ADAM29, CYP46A1, APOL4, SSX6P, LDHAL6CP,
SPATA6L, POTEC, SCRG1, TIGD1, CNBD1, GALNTL5, CNTNAP4, OPRM1, TET1P1, TMEM232, SRD5A1, TMPRSS11F, NXNL2, OR9N1P, SEL1L2, FYB2, MCF2L2, IQCF3, ZNF542P, TCAF2, DRC7, SUCLG2P4, CDK4P1, EFCAB3, ANGPT4,
FAR2P1, EFCAB6, RP11-465I4.3, RP11-589F4.2, KLRD1, RP11-681L4.2, DYNAP, CADM2, FRMPD2, LINC00933, DELEC1, PINLYP, ANKRD20A8P, LCLAT1, HTN1, CASP14, PLEKHD1, CCDC144A, LDHAL6A, PRUNE1P1, HYDIN, SNX31, PGBD2, CTD-2554C21.2, ACTG1P9,
HRH4, FBXW12, CUBNP1, RP11-429O2.1, KIF6, CNTN6, RP11-9J18.1, C4orf17, AC000367.1, ASPA, A2ML1, TMC2, PLA2G2C, RP11-126M14.1, CRB1, USH2A, SDAD1P2, GADL1, KRTAP9-6, METTL6, GRK7, UNC80, SNTG1, SLC22A11, PPP5D1P,
YWHAQP5, AP003068.18, SLFN12L, PCDHA4, PPIAL4G, L2HGDH, USP26, RP11-510I21.1, UNC5D, APELA, ZNF385D, ST8SIA5, MTRFR, Z95704.3, ZYG11A, SULT1C5P, ZNF382, ADAM32, ADAMTS16, RP11-486M3.2, CTD-2206N4.4, ZIK1P1, CTC-441N14.4, RDH16, CYB5R5,
FAM9B, ZDHHC15, CCDC122, CLN5, HNRNPA1P54, CSMD3, TEX35, CTD-2062F14.2, WHAMMP2, CHRM5, ZNF480, C2orf81, DRC3, TCTN1, OR8B6P, TRMT9B, ZNF333, PARP15, ZNF493, TTC34, BTBD7P1, SYCP1, CIROZ, TP63, SV2C,
ANKUB1, RPL30P11, CCDC30, AC008132.13, SLC4A8, CCDC83, ANKRD20A19P, ZNF445, ZNF72BP, CFAP107, SSTR2, ZNF626, RP5-1000K24.2, CCDC144BP, EFHC1, SLC24A2, GTF2IP7, GLIPR1L2, CACNA1A, ZMAT4, UNC45B, MGAT4C, NFX1, ELSPBP1, NANOG,
ZFP42, PLEKHA1, ANKRD18B, PDE11A, ZNF37BP, MTND6P9, RP11-407P18.1, ZNF99, RGPD4, C2orf92, VWA5B1, ZNF37A, RP11-402K9.1, PKD1L2, RPS5P7, GRM1, LRRC72, MTCO1P43, RP13-177J6.4, ZFP82, TMEM247, DEFB108D, ZSWIM5P3, DRD3, INTU,
MRLN, CREG2, FRG2LP, RP11-769N22.2, CDH12, PUS7L, CRPPA, CFAP74, TTC7B, INO80C, ABCA9, C1orf146, ZNHIT3, DNMT3A, OR7A5, CCL16, PNLIPRP1, RP11-44F14.1, NEGR1, VN1R76P, JAKMIP2, RP4-775D17.1, BEST3, TPTE2P2, TPTEP1,
PIWIL3, AC004076.7, KCNB1, ARHGAP28, PGBD4, RP11-386I23.1, CPN2, OLA1P3, SPTA1, OR11A1, TMPRSS12, SLC7A14, OLAH, SERPINB13, ZKSCAN3, MACROD2, STK33, AP006285.1, AP006285.2, EML6, MAS1, RP11-453N18.1, OPALIN, KYNU, ZNF578

Transcription factor: ZNF285 (zinc finger protein 285)
